Signaling by EGFR
Homo sapiens, Harmonizome dataset Reactome Pathways 2014

Link: http://www.reactome.org/PathwayBrowser/#/R-HSA-177929
Set type: pathway

Genes (179):
EPN1 ADCY7 MAPK3 FYN MAPK1 ERBB3 ADAM17 FGF20 AKT1S1 CBL FGF19 RPS27A GRB2 PDGFA FRS2 FGF8 ADCY6 CD19 AKT3 THEM4 FOXO3 NR4A1 VAV1 KLB FGFR1
SOS1 SPRY2 MTOR JAK1 CREB1 PDPK1 RPS6KB2 JAK2 ADCY2 GRK2 ADCY4 FOXO1 PHLPP2 CALM1 AP2M1 FGFR3 IL6 GSK3A EGF NRAS PTPN11 FGF2 STAM2 FGF17 PRKAR2A
HGS AGO3 KITLG PXN IL6ST PTEN CDKN1A SH3KBP1 ITPR3 MIR26A1 PDE1B FGF23 ADCY5 FGF4 TNRC6B AGO4 MLST8 PDE1A PHLPP1 FOXO4 PIK3CB KL CLTA NRG2 PRKACG
LRIG1 PIK3R2 ADCY3 UBA52 TNRC6C PRKCE FGFR4 SPRY1 ERBB2 KRAS MOV10 NRG4 EPS15 RAF1 AKT2 ITPR2 ADCY1 PIK3CD IRS1 TRIB3 FGF22 FGF7 MAP2K2 PRKCG TSC2
FGF16 YWHAB MAPKAP1 AP2B1 PRKAR1B PRKAR1A BTC FGF18 TNRC6A ADAM10 UBB PDGFRB RICTOR TYK2 STAM AGO2 HBEGF PRKACB SHC1 PRKAR2B ERBB4 FGF10 EREG CDKN1B FGF1
PLCG1 TRAT1 CD86 PRKACA PIK3R3 ARHGEF7 CDC42 CHUK FGF5 PIK3CA PDE1C CSK SH3GL2 FGF6 ADCY9 CDK1 PAG1 FGF9 ADAM12 PRKCD GSK3B ADCY8 EPS15L1 AP2S1 FGFR2
IL6R AP2A2 CAMK4 MAP2K1 PRKCA MDM2 PDGFRA CASP9 HRAS BAD GAB1 MIR26A2 LCK ITPR1 PIK3R1 CD28 KIT CD80 FGF3 AKT1 NRG1 UBC AGO1 AP2A1 EGFR
NRG3 PDGFB SRC IRS2
